Gene set: ebf3
Organism: Homo sapiens
Source: Harmonizome dataset GeneRIF Biological Term Annotations
Set type: biological term
Association: gene-biological term associations from literature-supported statements describing functions of genes
Measurement: association by literature curation
early B-cell factor 3. This gene encodes a member of the early B-cell factor (EBF) family of DNA binding transcription factors. EBF proteins are involved in B-cell differentiation, bone development and neurogenesis, and may also function as tumor suppressors. The encoded protein inhibits cell survival through the regulation of genes involved in cell cycle arrest and apoptosis, and aberrant methylation or deletion of this gene may play a role in multiple malignancies including glioblastoma multiforme and gastric carcinoma. [provided by RefSeq, Sep 2011] (NCBI Entrez Gene Database, 253738)

Genes (11):
- APC (APC regulator of Wnt signaling pathway)
- DCTN1 (dynactin subunit 1)
- EBF3 (EBF transcription factor 3)
- IRX1 (iroquois homeobox 1)
- MAPRE1 (microtubule associated protein RP/EB family member 1)
- MAPRE3 (microtubule associated protein RP/EB family member 3)
- MIR126 (microRNA 126)
- MIR365A (microRNA 365a)
- SEPTIN9 (septin 9)
- SKOR2 (SKI family transcriptional corepressor 2)
- SLC5A8 (solute carrier family 5 member 8)
